microRNA set: HNF1B
Species: Homo sapiens
Database: miEAA, TransmiR Transcription factors precursor

microRNAs (53):
hsa-mir-3128, hsa-mir-10396a, hsa-mir-4506, hsa-mir-214, hsa-mir-200a, hsa-mir-4729, hsa-mir-192, hsa-mir-200b, hsa-mir-4789, hsa-mir-6837, hsa-mir-194-2, hsa-mir-6728, hsa-mir-5591, hsa-mir-548z, hsa-mir-1229, hsa-mir-938, hsa-mir-4439, hsa-mir-28, hsa-mir-676, hsa-mir-26a-1, hsa-mir-3192, hsa-mir-3133, hsa-mir-3148, hsa-mir-608, hsa-mir-4470,
hsa-mir-6081, hsa-mir-3161, hsa-mir-16-1, hsa-mir-4485, hsa-mir-3648-2, hsa-mir-197, hsa-mir-3665, hsa-mir-568, hsa-mir-7844, hsa-mir-21, hsa-mir-30a, hsa-mir-4700, hsa-mir-7845, hsa-mir-3142, hsa-mir-6841, hsa-mir-15a, hsa-mir-424, hsa-mir-503, hsa-mir-146a, hsa-mir-8082, hsa-mir-4260, hsa-mir-4796, hsa-mir-429, hsa-mir-6072, hsa-mir-3646,
hsa-mir-604, hsa-mir-6076, hsa-mir-9986
